Gene set: PMC6070530-41398 2018 200 MOESM3 ESM.xlsx-regional Cluster PFC-MSC-age-bin 10 MSC
Species: Homo sapiens
Database: Enrichr library Rummagene transcription factors
Study: PMC6070530
Set type: gene sets mined from supplementary tables of open-access papers
Resource: https://rummagene.com/

Genes (98):
- AAK1 (AP2 associated kinase 1)
- ABHD10 (abhydrolase domain containing 10, depalmitoylase)
- ACADSB (acyl-CoA dehydrogenase short/branched chain)
- ACTL6A (actin like 6A)
- ANK2 (ankyrin 2)
- APLP2 (amyloid beta precursor like protein 2)
- ARFGEF2 (ARF guanine nucleotide exchange factor 2)
- ASTN1 (astrotactin 1)
- ATRN (attractin)
- BAG4 (BAG cochaperone 4)
- BAZ1A (bromodomain adjacent to zinc finger domain 1A)
- CDH8 (cadherin 8)
- CDH9 (cadherin 9)
- CDK4 (cyclin dependent kinase 4)
- CMAS (cytidine monophosphate N-acetylneuraminic acid synthetase)
- CREG2 (cellular repressor of E1A stimulated genes 2)
- CXCL12 (C-X-C motif chemokine ligand 12)
- CXXC5 (CXXC finger protein 5)
- DNAJC27 (DnaJ heat shock protein family (Hsp40) member C27)
- DNAJC6 (DnaJ heat shock protein family (Hsp40) member C6)
- DOCK9 (dedicator of cytokinesis 9)
- DUSP6 (dual specificity phosphatase 6)
- ENTPD4 (ectonucleoside triphosphate diphosphohydrolase 4)
- EPB41L3 (erythrocyte membrane protein band 4.1 like 3)
- EPDR1 (ependymin related 1)
- ETS1 (ETS proto-oncogene 1, transcription factor)
- FRY (FRY microtubule binding protein)
- GABRB1 (gamma-aminobutyric acid type A receptor subunit beta1)
- GPX7 (glutathione peroxidase 7)
- GRIN3A (glutamate ionotropic receptor NMDA type subunit 3A)
- H1-1 (H1.1 linker histone, cluster member)
- H1-2 (H1.2 linker histone, cluster member)
- HTT (huntingtin)
- ILDR2 (immunoglobulin like domain containing receptor 2)
- ITFG1 (integrin alpha FG-GAP repeat containing 1)
- KCNAB1 (potassium voltage-gated channel subfamily A regulatory beta subunit 1)
- KCNC2 (potassium voltage-gated channel subfamily C member 2)
- KCND2 (potassium voltage-gated channel subfamily D member 2)
- KCNMA1 (potassium calcium-activated channel subfamily M alpha 1)
- KIF5C (kinesin family member 5C)
- LGI1 (leucine rich glioma inactivated 1)
- LRIT1 (leucine rich repeat, Ig-like and transmembrane domains 1)
- MADD (MAP kinase activating death domain)
- MAPK10 (mitogen-activated protein kinase 10)
- MBNL2 (muscleblind like splicing regulator 2)
- MRPL43 (mitochondrial ribosomal protein L43)
- MYRIP (myosin VIIA and Rab interacting protein)
- NCOA7 (nuclear receptor coactivator 7)
- NEUROD2 (neuronal differentiation 2)
- NPNT (nephronectin)
- OAT (ornithine aminotransferase)
- P2RX5 (purinergic receptor P2X 5)
- P4HA2 (prolyl 4-hydroxylase subunit alpha 2)
- PAM (peptidylglycine alpha-amidating monooxygenase)
- PAN3 (poly(A) specific ribonuclease subunit PAN3)
- PCDH15 (protocadherin related 15)
- PCDH9 (protocadherin 9)
- PCLO (piccolo presynaptic cytomatrix protein)
- PDXK (pyridoxal kinase)
- PI4KA (phosphatidylinositol 4-kinase alpha)
- PIK3CB (phosphatidylinositol-4,5-bisphosphate 3-kinase catalytic subunit beta)
- PIK3R1 (phosphoinositide-3-kinase regulatory subunit 1)
- PPFIBP1 (PPFIB scaffold protein 1)
- PPP1R12B (protein phosphatase 1 regulatory subunit 12B)
- PRICKLE1 (prickle planar cell polarity protein 1)
- RAB6B (RAB6B, member RAS oncogene family)
- RANBP17 (RAN binding protein 17)
- RBMS3 (RNA binding motif single stranded interacting protein 3)
- RHBDD1 (rhomboid domain containing 1)
- RORA (RAR related orphan receptor A)
- RPP21 (ribonuclease P subunit p21)
- SCN1A (sodium voltage-gated channel alpha subunit 1)
- SERPINI1 (serpin family I member 1)
- SEZ6 (seizure related 6 homolog)
- SF3B2 (splicing factor 3b subunit 2)
- SGMS2 (sphingomyelin synthase 2)
- SIAE (sialic acid acetylesterase)
- SLC23A2 (solute carrier family 23 member 2)
- SLC4A10 (solute carrier family 4 member 10)
- SLC7A14 (solute carrier family 7 member 14)
- SLIT2 (slit guidance ligand 2)
- SLITRK3 (SLIT and NTRK like family member 3)
- SPRY2 (sprouty RTK signaling antagonist 2)
- SPTBN1 (spectrin beta, non-erythrocytic 1)
- SYNE1 (spectrin repeat containing nuclear envelope protein 1)
- SYNJ1 (synaptojanin 1)
- SYNM (synemin)
- TBC1D19 (TBC1 domain family member 19)
- TCTN2 (tectonic family member 2)
- TLN2 (talin 2)
- TRIM44 (TRIM family member 44)
- TRIM9 (tripartite motif containing 9)
- TRPC4 (transient receptor potential cation channel subfamily C member 4)
- VPS13D (vacuolar protein sorting 13 homolog D)
- VPS18 (VPS18 core subunit of CORVET and HOPS complexes)
- WDR7 (WD repeat domain 7)
- ZDHHC23 (zDHHC palmitoyltransferase 23)
- ZNF804B (zinc finger protein 804B)
